Organism: Mus musculus
Source: Gene Ontology annotations (part 4 of 4)
Aspect: cellular component
Evidence codes: EXP inferred from experiment; HDA high-throughput direct assay; IBA biological aspect of ancestor; IC inferred by curator; IDA direct assay; IEA electronic annotation; IGI genetic interaction; IMP mutant phenotype; IPI physical interaction; ISA sequence alignment; ISM sequence model; ISO sequence orthology; ISS sequence or structural similarity; NAS non-traceable author statement; TAS traceable author statement

Genes annotated directly: located in, IEA, continued:
Ces4a, Ces5a, Cfap221, Cfap43, Cfap45, Cfap53, Cfap54, Cfhr1, Cgref1, Clca1, Clca4a, Clps, Clpsl2, Cnpy4, Cntn4, Coch, Col11a2, Col20a1, Corin, Cpb1, Cpn2, Crim1, Crlf2, Cry2, Cst12,
Cst13, Cst6, Cstdc1, Cstdc2, Cstl1, Ctla2a, Ctrb1, Cwh43, Cxcl14, Daw1, Defb12, Defb13, Defb15, Defb18, Defb19, Defb20, Defb22, Defb23, Defb25, Defb26, Defb28, Defb29, Defb30, Defb34, Defb35,
Defb36, Defb45, Defb47, Defb48, Defb50, Dhrs11, Dhrs13, Dipk2b, Dkkl1, Dnaaf11, Dnaaf19, Dnaaf2, Dnaaf3, Dnaaf4, Dnah1, Dnah11, Dnah5, Dnah9, Dnai1, Dnajb13, Dnase1l2, Dpcd, Dpp7, Drc4, Dydc1,
Eddm13, Egfl6, Endod1, Endou, Enox1, Enox2, Enpp5, Epcip, Ephb6, Esm1, Fam180a, Fam237b, Fam24a, Fam24b, Fbln2, Fcgbp, Fcgbpl1, Fcgr2b, Fgl2, Fibin, Fimp1, Fndc1, Fndc7, Galnt1, Galp,
Gfod1, Glt1d1, Gm12253, Gm128, Gm17416, Gm21903, Gm42543, Gm49835, Gm525, Gm63953, Gm63964, Gm94, Gmnc, Gnas, Gnptg, Gpx6, Guca2a, Guca2b, Hhip, Hhipl2, Hhla1, Hnrnpa2b1, Htra4, Hyal5, Hyal6,
Igfals, Ighv10-1, Ighv10-3, Ighv5-15, Ighv9-1, Ighv9-2, Ighv9-3, Ighv9-4, Igkv10-94, Igkv10-95, Igkv10-96, Igkv11-125, Igkv12-38, Igkv12-41, Igkv12-44, Igkv12-46, Igkv12-89, Igkv12-98, Igkv13-84, Igkv13-85, Igkv14-100, Igkv14-111, Igkv14-130, Igkv15-103, Igkv19-93,
Igkv20-101-2, Igkv5-37, Igkv5-39, Igkv5-43, Igkv5-45, Igkv5-48, Igkv9-120, Igkv9-123, Igkv9-124, Igkv9-129, Iglon5, Igsf1, Il15ra, Il16, Il17b, Il17rb, Il17re, Il1r2, Il1rap, Il22ra2, Il9r, Insl5, Insl6, Invs, Iqub,
Ism1, Ism2, Itfg1, Itgbl1, Itih1, Itih2, Itih3, Itih5, Itih6, Izumo4, Jhy, Kap, Katnip, Kdr, Kif27, Krt10, Lcn10, Lcn6, Lcn8, Leap2, Lgals7, Lipk, Lipm, Lipn, Lrcol1,
Luzp2, Ly6g5b, Ly6g5c, Ly86, Lypd8l, Lypd9, Lyzl1, Matn4, Mdk, Megf6, Mettl24, Milr1, Mmp21, Msmb, Mtcl1, Mtcl3, Mtrnr2l7, Muc19, Muc20, Muc6, Mucl2, Mustn1, Nek10, Nherf1, Nme5,
Nme7, Nms, Nptx2, Nsun2, Ntn5, Nts, Nxpe4, Nxph1, Nxph2, Nxph3, Nxph4, Odad3, Odad4, Ofd1, Olfm5, Olfml1, Olr1, Oosp3, Osm, Otog, Otogl, Otos, Pamr1, Papln, Pate13,
Pate3, Pcolce2, Pdcd6ip, Pdgfrl, Pepf, Pinlyp, Pkd1, Pkd2, Pla2g12a, Pla2g12b, Pla2g2c, Pla2g5, Pla2r1, Plac9, Pnoc, Ppbp, Prb1a, Prb1b, Prb1c, Prh1, Prl3a1, Prl3d3, Prl8a1, Prl8a2, Prok2,
Prp2, Prss12, Prss27, Prss35, Prss38, Prss3b, Prss53, Prss54, Prss59, Prxl2a, Psapl1, Psg22, Psors1c2, Ptgfr, Pth2, Ptx4, Qpct, Qrfp, Rfx3, Rln1, Rnase1, Rnase10, Rnase11, Rnase12, Rnase13,
Rnase9, Ropn1l, Rsph1, Rsph14, Rsph3b, Rsph4a, Rsph9, Rspry1, Sbsn, Scgb1b2, Scgb1c1, Scgb2b11, Scgb2b12, Scgb2b18, Scgb2b19, Scgb2b2, Scgb2b20, Scgb2b21, Scgb2b24, Scgb2b3, Scgb2b7, Scgn, Scpep1, Scrg1, Sdcbp,
Sdf2, Sectm1a, Sectm1b, Sema3b, Sema3g, Serpinb3b, Serpinb3c, Serpinb3d, Serpinb6b, Serpinb6d, Serpinh1, Sfta2, Siglec1, Slmap, Smgc, Smpd3, Smpd5, Sofu1, Spaca3, Spaca5, Spag11b, Spag16, Spag17, Sparcl1, Spata20,
Spata6, Spef2, Spink11, Spink12, Spink13, Spink14, Spink4, Spink8, Spint3, Spint4, Spp2, Ssc4d, Sspo, St3gal1, St3gal2, Stard7, Stk36, Sval1, Sval3, Tecta, Thbs2, Thbs3, Them6, Tinag, Tmem25,
Tmprss11a, Tmprss11b, Tmprss11c, Tmprss11d, Tmprss11f, Tmprss11g, Tnfrsf18, Tnfrsf19, Tnfrsf22, Tpbpa, Trem2, Ttll1, Tulp2, Tulp3, Ucn, Ulk4, Ush2a, Uts2b, Vangl1, Vwa5b1, Vwa7, Vwce, Vwde, Wfdc10, Wfdc17,
Wfdc5, Wfdc8, Wwp2, Zfp653, Zpbp, Zpbp2

Genes annotated directly: is active in, IBA | located in, IEA; ISO (141):
Defb7, Defa28, Cklf, Defa34, Defa7, Hfe, Gip, Sost, Chil3, Defa41, Stc2, Kng1, Defa13, Defa21, C1qtnf4, Svs4, Defa14, Defa-rs2, Defb5, S100a16, Apcs, Orm3, Smr2, Npff, Xdh,
Defa5, Scgb1a1, Orm2, Wnt7a, Orm1, Defa-rs10, Ccl1, Serpinb1b, Pf4, Ccl12, Defa11, A2m, Sval2, Serpinc1, Tff1, Uts2, Serpina3j, Wnt16, Crp, Klk7, Edn3, Azgp1, C4bp, Defa26, Serpinf2,
Napsa, Bglap3, Lta, Defa25, Eppin, Elane, Bmp3, Bmp10, Hrg, Defa8, Defa16, Ccl28, Tac4, Ang5, Clec18a, Lyz2, Creg1, Defa31, Serpina3a, Defa30, Cpn1, Fgf8, Defb8, Chil4, Bpifa5,
Try4, Klkb1, Chgb, Lipi, Serpina7, Proc, Defa29, Bche, Sele, Cxcl5, Serpina3c, Pgc, Serpina3k, Defa10, Chit1, Lyg2, Defa9, Ang6, Cst9, F8, Cpb2, Scgb2a2, Insl3, Il18bp, Mmp14,
Serpina3g, Ltf, Defa22, Defa35, Fam174c, Serpina3m, Pon1, Serpinb9h, Lhb, Defb43, Lyz1, Podn, Serpina3i, Serpinb1c, Anpep, Ahsg, Cma1, Cdsn, Ccl26, Serpina3f, Pon3, Defb6, Serpinb9c, Defa23, F11,
Reg1, Wfdc1, Angptl8, Defa40, Defa-rs12, Edn2, Serpina3b, Prl, Bmp5, Defa15, Defa17, Defb3, Pdgfb, Igfbpl1, Serpina1e, Il22b

Genes annotated directly: located in, ISO (118):
- Lypd11 (Ly6/PLAUR domain containing 11)
- Fcgr4 (Fc receptor, IgG, low affinity IV)
- Cd6 (CD6 antigen)
- Pdia4 (protein disulfide isomerase associated 4)
- Ighg (Immunoglobulin heavy chain (gamma polypeptide))
- Stfa2l1 (stefin A2 like 1)
- Nrp2 (neuropilin 2)
- Ptprg (protein tyrosine phosphatase receptor type G)
- Plxnb1 (plexin B1)
- Hbb-bh2 (hemoglobin beta, bh2)
- H4c1 (H4 clustered histone 1)
- Akr1b1 (aldo-keto reductase family 1 member B)
- Arhgdia (Rho GDP dissociation inhibitor alpha)
- Gstm1 (glutathione S-transferase, mu 1)
- Ntm (neurotrimin)
- Nectin1 (nectin cell adhesion molecule 1)
- Spock3 (sparc/osteonectin, cwcv and kazal-like domains proteoglycan 3)
- Stfa1 (stefin A1)
- Lyz3 (lysozyme 3)
- Dlk1 (delta like non-canonical Notch ligand 1)
- Alcam (activated leukocyte cell adhesion molecule)
- Sbpl (spermine binding protein-like)
- Dbi (diazepam binding inhibitor)
- Pdap1 (PDGFA associated protein 1)
- Pdia6 (protein disulfide isomerase associated 6)
- Lrp2 (low density lipoprotein receptor-related protein 2)
- Gbp2 (guanylate binding protein 2)
- Nos2 (nitric oxide synthase 2, inducible)
- Aoc3 (amine oxidase, copper containing 3)
- Cyp4a32 (cytochrome P450, family 4, subfamily a, polypeptide 32)
- Klk5 (kallikrein related-peptidase 5)
- Ocm (oncomodulin)
- Scn1b (sodium channel, voltage-gated, type I, beta)
- Nectin4 (nectin cell adhesion molecule 4)
- Cyp4a30b (cytochrome P450, family 4, subfamily a, polypeptide 30b)
- Akr1b7 (aldo-keto reductase family 1, member B7)
- Ptprr (protein tyrosine phosphatase receptor type R)
- Pnp2 (purine-nucleoside phosphorylase 2)
- Adamts3 (ADAM metallopeptidase with thrombospondin type 1 motif 3)
- Stfa3 (stefin A3)
- Ulbp1 (UL16 binding protein 1)
- Lipe (lipase E, hormone sensitive type)
- Klk6 (kallikrein related-peptidase 6)
- Mpeg1 (macrophage expressed gene 1)
- Il11ra2 (interleukin 11 receptor subunit alpha 2)
- Rbp3 (retinol binding protein 3, interstitial)
- Met (met proto-oncogene, receptor tyrosine kinase)
- Nudt1 (nudix hydrolase 1)
- Bhmt (betaine-homocysteine methyltransferase)
- Csta3 (cystatin A family member 3)
- Akr1b8 (aldo-keto reductase family 1, member B8)
- Cyp4a29 (cytochrome P450, family 4, subfamily a, polypeptide 29)
- Csta2 (cystatin A family member 2)
- Akr1b10 (aldo-keto reductase family 1, member B10)
- Tgfbr2 (transforming growth factor, beta receptor II)
- Cyp4a12b (cytochrome P450, family 4, subfamily a, polypeptide 12B)
- Gcnt1 (glucosaminyl (N-acetyl) transferase 1, core 2)
- Cd177 (CD177 antigen)
- Lilra5 (leukocyte immunoglobulin-like receptor, subfamily A (with TM domain), member 5)
- Havcr1 (hepatitis A virus cellular receptor 1)
- Pten (phosphatase and tensin homolog)
- Gzmn (granzyme N)
- Hbb-b1 (hemoglobin, beta adult major chain)
- Cstdc4 (cystatin domain containing 4)
- Pcmt1 (protein-L-isoaspartate (D-aspartate) O-methyltransferase 1)
- Cyp4a12a (cytochrome P450, family 4, subfamily a, polypeptide 12a)
- Semg1 (semenogelin 1)
- Pirb (paired Ig-like receptor B)
- Cyp4a31 (cytochrome P450, family 4, subfamily a, polypeptide 31)
- Atp6ap2 (ATPase, H+ transporting, lysosomal accessory protein 2)
- Hmgn2 (high mobility group nucleosomal binding domain 2)
- Lhcgr (luteinizing hormone/choriogonadotropin receptor)
- Prdx4 (peroxiredoxin 4)
- Stfa2 (stefin A2)
- Il17ra (interleukin 17 receptor A)
- Cstdc5 (cystatin domain containing 5)
- Adgrf1 (adhesion G protein-coupled receptor F1)
- Ada (adenosine deaminase)
- Cyp4a10 (cytochrome P450, family 4, subfamily a, polypeptide 10)
- Cstdc6 (cystatin domain containing 6)
- Hbb-b2 (hemoglobin, beta adult minor chain)
- Igha (immunoglobulin heavy constant alpha)
- Gzmm (granzyme M (lymphocyte met-ase 1))
- Ceacam1 (CEA cell adhesion molecule 1)
- Cts3 (cathepsin 3)
- Entpd1 (ectonucleoside triphosphate diphosphohydrolase 1)
- Thbd (thrombomodulin)
- Hba-a1 (hemoglobin alpha, adult chain 1)
- Cd8a (CD8 subunit alpha)
- Gfer (growth factor, augmenter of liver regeneration)
- Itgam (integrin alpha M)
- Stx2 (syntaxin 2)
- Fcmr (Fc fragment of IgM receptor)
- Pfpl (pore forming protein-like)
- Nptxr (neuronal pentraxin receptor)
- Pnp (purine-nucleoside phosphorylase)
- Ramp1 (receptor (calcitonin) activity modifying protein 1)
- Chadl (chondroadherin-like)
- Ccr3 (C-C motif chemokine receptor 3)
- Krt18 (keratin 18)
- Ceacam2 (CEA cell adhesion molecule 2)
- Anxa5 (annexin A5)
- Cyp4a14 (cytochrome P450, family 4, subfamily a, polypeptide 14)
- Chil6 (chitinase-like 6)
- Rpl39 (ribosomal protein L39)
- Csta1 (cystatin A1)
- Ighg2a (immunoglobulin heavy constant gamma 2A)
- Ppp1r1a (protein phosphatase 1, regulatory inhibitor subunit 1A)
- Eln (elastin)
- Gm1330 (predicted gene 1330)
- Il6st (interleukin 6 signal transducer)
- Rnase2a (ribonuclease, RNase A family, 2A (liver, eosinophil-derived neurotoxin))
- Pebp1 (phosphatidylethanolamine binding protein 1)
- Cdh1 (cadherin 1)
- Atp5pf (ATP synthase peripheral stalk subunit F6)
- Gpt2 (glutamic pyruvate transaminase (alanine aminotransferase) 2)
- Lypd10 (Ly6/PLAUR domain containing 10)
- Cd274 (CD274 antigen)

Genes annotated directly: located in, IEA; ISO (120):
A1bg, A630073D07Rik, Acp5, Adamts4, Aga, Amn, Angpt4, Apoa5, Apol10a, Apol10b, Apol11a, Apol11b, Apol7a, Apol7b, Apol7c, Apol7e, Apol8, Apol9a, Apol9b, Arsg, Atrn, Axl, AY761185, B3gat1, Bpifb1,
Bpifb9b, C1qbp, Cd40, Cd63, Cdh13, Chid1, Cnp, Col5a3, Crtap, Cstb, Cxadr, Defa27, Defa38, Defa39, Defb21, Dmbt1, Dnajc9, Dpp4, Dsg2, Emilin2, Enpp6, Epha3, Ephb2, Erbb3, F13a1,
F2, Fau, Fuca2, Gbp2b, Gfra4, Gm5849, Igkv18-36, Igkv3-1, Igkv3-10, Igkv3-12, Igkv3-2, Igkv3-3, Igkv3-4, Igkv3-5, Igkv3-7, Igkv3-9, Igll1, Il17d, Il1r1, Il1rl1, Il4ra, Itih4, Kit, Kng2, Lamp2,
Lepr, Lgmn, Lman2, Ly6k, Mertk, Mfap4, Mgp, Muc13, Mug1, Mug2, Mug5, Nampt, Ndfip1, Npw, Nrp1, Pcdh12, Pcdh15, Pcsk6, Pdyn, Pdzd2, Pecam1, Pgk1, Pibf1, Pla2g6, Pla2g7,
Pnliprp1, Prss22, Prss8, S100a8, S100a9, Serpinb9, Serpinb9b, Serpinb9d, Serpinb9e, Serpinb9f, Serpinb9g, Sftpb, Slitrk1, Spink5, Stx4a, Tek, Timp4, Txn1, Vasn, Vtn

Genes annotated directly: is active in, IBA | located in, IEA (199):
Rspo4, Prl6a1, Prelp, Inhbe, Clec3a, Defb11, Gm36368, Gpc1, Wnt5b, Hexa, Olfml3, Mptx2, Mup21, Bgn, 4930486L24Rik, Serpinb3a, Bmp15, Egfl8, Obp1b, Bsph1, Smr2l, Crisp2, Prl3d2, Gm13271, Crispld1,
Wfdc12, Wfdc18, Kazald1, Prl3c1, Ccl25, Fgf18, Olfml2b, Gm13276, Smpdl3b, Mup10, Aspn, Creg2, Serpinb13, Prl2a1, Cdnf, Vmo1, Defa12, Wfdc15b, Defb9, Gpc2, Crisp4, Serpinb11, Wfdc11, Glipr1, Mup6,
Fgf17, Prl7c1, Klk4, Obp1a, Prl8a8, Scgb1b20, Ctf1, Wfdc9, Cd46, Cfhr2, Svs5, Csn1s2b, Ccl21c, Serpinb6a, Sfrp5, Lcn3, Lcn9, Serpinb2, Klk15, Gm14743, Serpini2, Scgb1b24, Tnfsf13, Serpinb8, Prss58,
Prrg2, Gpc5, Prss40, Scgb1b19, Ccl21a, Gdf9, Tnfsf13b, Fam3a, Shbg, Prrg1, Omd, Meltf, Prl7b1, Bmp8b, Serpina16, Glipr2, Tll2, Prl7a2, Mup14, Prl8a9, Serpina9, Serpinb7, Crisp3, Serpind1, Reg2,
Gpc6, Wfdc16, Bsph2, Fgf6, Prss39, Lcn12, Tshb, Cpa5, Scgb1b12, Pappa2, Serpinb6c, Scgb1b3, Fgf5, Prl8a6, Fgf4, Mup13, Pon2, Pglyrp4, Gm5938, Serpinb5, Glipr1l3, Wfdc3, Tll1, Defb39, Prl5a1,
Prss37, Prrg4, Gm13539, Scgb1b30, Prss48, Serpine3, C1ql1, Pglyrp2, Scgb1b10, Wfdc13, Crispld2, Defb10, Ccl19, Smr3a, Ctf2, Fgf15, Defb33, Ifne, Prrg3, Lcn11, Defb37, Cfc1, Ifnk, Wfdc6a, Serpina11,
Defb40, Kera, Prl4a1, Dkk4, Wfdc15a, Gm13283, Lyg1, Tectb, Obp2b, Fgf20, Prl2b1, Bmp8a, Gkn2, Lalba, Defb2, Serpinb6e, Serpina10, Defb38, Wnt6, Prl2c1, Tfpi2, Fstl5, Fam3c, Chrdl2, Pglyrp3,
Inhbc, F10, R3hdml, Ccl21b, Prss45, Prl7a1, Olfml2a, Mptx1, Serpinb12, Wfdc6b, Tff3, Gm13275, Tnfsf14, Mup7, Mup17, Edil3, Svs6, Tnfsf11, Gphb5, Fstl4, Wnt8b, Mup15, Ccn1, Lcn4

Genes annotated directly: is active in, IBA | located in, ISO (46):
Pam, Gzmd, Klk1, Dcpp2, Ear1, Gzme, Raet1b, Klk1b11, H2bc21, Gzmc, Rarres1, Dcpp3, Try10, Ctsj, Raet1a, Ear6, Ear10, Cilp, Prss3, Ear3, Chil5, Raet1e, Gzmf, Klk1b5, Ear14,
Mill1, Cr2, Zp3r, Plbd1, Ctsm, Mill2, Fmod, Sell, Procr, BC051665, Prss1l, Ear2, Raet1d, Cst5, Rnase2b, Gzmg, Smoc2, Prss3l, Ear4, Amy2a1, Try5

Genes annotated directly: is active in, IBA | located in, ISS; IEA; ISO (56):
- Scg2 (secretogranin II)
- C8b (complement component 8, beta polypeptide)
- Colec10 (collectin sub-family member 10)
- Rnaset2b (ribonuclease T2B)
- Nell1 (NEL-like 1)
- Prss57 (serine protease 57)
- Mst1 (macrophage stimulating 1 (hepatocyte growth factor-like))
- Igsf10 (immunoglobulin superfamily, member 10)
- Muc4 (mucin 4)
- Lpo (lactoperoxidase)
- Lipg (lipase G, endothelial type)
- Rnaset2a (ribonuclease T2A)
- Apof (apolipoprotein F)
- Cpa4 (carboxypeptidase A4)
- Chi3l1 (chitinase 3 like 1)
- Prtn3 (proteinase 3)
- Scube3 (signal peptide, CUB domain, EGF-like 3)
- Clec11a (C-type lectin domain family 11, member a)
- Ang3 (angiogenin, ribonuclease A family, member 3)
- Aggf1 (angiogenic factor with G patch and FHA domains 1)
- Cpz (carboxypeptidase Z)
- Hilpda (hypoxia inducible lipid droplet associated)
- Cpa2 (carboxypeptidase A2, pancreatic)
- Pnliprp2 (pancreatic lipase-related protein 2)
- Sfrp4 (secreted frizzled-related protein 4)
- Pnlip (pancreatic lipase)
- Mep1b (meprin 1 beta)
- Msmp (microseminoprotein, prostate associated)
- Kiss1 (KiSS-1 metastasis-suppressor)
- Dbh (dopamine beta hydroxylase)
- Itln1 (intelectin 1 (galactofuranose binding))
- Rnpep (arginyl aminopeptidase (aminopeptidase B))
- 2310057J18Rik (RIKEN cDNA 2310057J18 gene)
- Prss2 (serine protease 2)
- Gp2 (glycoprotein 2 zymogen granule membrane)
- Cela2a (chymotrypsin-like elastase family, member 2A)
- Vcam1 (vascular cell adhesion molecule 1)
- Dcn (decorin)
- Nbl1 (NBL1, DAN family BMP antagonist)
- C7 (complement component 7)
- Eda (ectodysplasin-A)
- Gkn1 (gastrokine 1)
- Klk14 (kallikrein related-peptidase 14)
- Dhrsx (dehydrogenase/reductase X linked)
- C6 (complement component 6)
- Plau (plasminogen activator, urokinase)
- Ctss (cathepsin S)
- Ang2 (angiogenin, ribonuclease A family, member 2)
- Tnfaip6 (tumor necrosis factor alpha induced protein 6)
- Cpa1 (carboxypeptidase A1, pancreatic)
- Ifnl2 (interferon lambda 2)
- Scube1 (signal peptide, CUB domain, EGF-like 1)
- C8a (complement component 8, alpha polypeptide)
- Sftpd (surfactant associated protein D)
- C9 (complement component 9)
- Zg16 (zymogen granule protein 16)

Genes annotated directly: is active in, IBA (110):
Prss21 Plbd2 H2bc9 S100a14 Ctsc Mmp17 S100a7l2 Prss56 Cuzd1 Mmp23 Oit3 Cela3b Prss42 Gpc3 Bcam Icam5 Cela3a Fam151a Ckb Ltb H2bc3 Moxd2 Enpep Lum Klk1b24
Prss46 Trhde Fcgrt H2bc22 Lrrtm2 Pik3ip1 Mcpt2 H2bc18 Ppt2 Mcptl Cd1d1 H60c Cpa6 H2-T3 H2bc27 Ovgp1 Mmp15 Klk1b16 Klk1b4 Tnfsf15 Ace3 Cr1l Tcam1 H2-T5 Klk1b3
Mcpt9 H2-Q9 Klk1b27 Lxn H2-T24 Ctsr Glipr1l2 H2bc14 Mmp25 Smoc1 Prss43 Prss30 Gm2663 Cpm Fzd10 Bricd5 H2bc12 H2-M9 Npepps Mmp16 Ctso Fam151b H60b Epcam Mmp24
Klk1b22 Prss44 Tpo Raet1c Fgf3 Acta2 Astl H2bc26 Mr1 Cilp2 Klk1b1 Ctsf Podnl1 Fzd9 H2-M11 Klk1b8 Epx H2-M1 Klk1b9 Zpld1 Moxd1 Tpsg1 Mcpt4 Tmeff2 Mep1a
Icam2 Prss32 Mmp11 Tafa2 Cpd Qsox2 Ctsw Cma2 Prss51 Actg2

Genes annotated directly: located in, ISS; IEA; ISO (102):
- 6030468B19Rik (RIKEN cDNA 6030468B19 gene)
- Adgrb1 (adhesion G protein-coupled receptor B1)
- Adgrb2 (adhesion G protein-coupled receptor B2)
- Adgrg1 (adhesion G protein-coupled receptor G1)
- Agr2 (anterior gradient 2)
- Ambp (alpha 1 microglobulin/bikunin precursor)
- Angptl7 (angiopoietin-like 7)
- Apod (apolipoprotein D)
- Apoo (apolipoprotein O)
- Arsi (arylsulfatase i)
- Arsk (arylsulfatase K)
- Asah1 (N-acylsphingosine amidohydrolase 1)
- B4galt4 (UDP-Gal:betaGlcNAc beta 1,4-galactosyltransferase, polypeptide 4)
- Bcan (brevican)
- C8g (complement component 8, gamma polypeptide)
- Casp4 (caspase 4, apoptosis-related cysteine peptidase)
- Ccbe1 (collagen and calcium binding EGF domains 1)
- Ccdc134 (coiled-coil domain containing 134)
- Cd163 (CD163 antigen)
- Cd44 (CD44 antigen)
- Cd48 (CD48 antigen)
- Cd59a (CD59a antigen)
- Cd59b (CD59b antigen)
- Cd99l2 (CD99 antigen-like 2)
- Cel (carboxyl ester lipase)
- Chsy1 (chondroitin sulfate synthase 1)
- Cryab (crystallin, alpha B)
- Cspg5 (chondroitin sulfate proteoglycan 5)
- Dnase1 (deoxyribonuclease I)
- Ebi3 (Epstein-Barr virus induced gene 3)
- Efna1 (ephrin A1)
- Enpp3 (ectonucleotide pyrophosphatase/phosphodiesterase 3)
- Entpd5 (ectonucleoside triphosphate diphosphohydrolase 5)
- Entpd6 (ectonucleoside triphosphate diphosphohydrolase 6)
- Erap1 (endoplasmic reticulum aminopeptidase 1)
- Ero1a (endoplasmic reticulum oxidoreductase 1 alpha)
- F13b (coagulation factor XIII, beta subunit)
- Fbxo45 (F-box protein 45)
- Fcer2a (Fc receptor, IgE, low affinity II, alpha polypeptide)
- Fcna (ficolin A)
- Fcnb (ficolin B)
- Fgb (fibrinogen beta chain)
- Fgg (fibrinogen gamma chain)
- Galnt2 (polypeptide N-acetylgalactosaminyltransferase 2)
- Gpr15lg (G protein coupled receptor 15 ligand)
- Hsp90ab1 (heat shock protein 90 alpha (cytosolic), class B member 1)
- Hspb6 (heat shock protein family B (small) member 6)
- Hyal1 (hyaluronoglucosaminidase 1)
- Ifi30 (interferon gamma inducible protein 30)
- Il4i1 (interleukin 4 induced 1)
- Isg15 (ISG15 ubiquitin-like modifier)
- Itm2b (integral membrane protein 2B)
- Jam3 (junction adhesion molecule 3)
- Kars1 (lysyl-tRNA synthetase 1)
- Lgi3 (leucine-rich repeat LGI family, member 3)
- Ltbp1 (latent transforming growth factor beta binding protein 1)
- Lyzl6 (lysozyme-like 6)
- Man2b1 (mannosidase 2, alpha B1)
- Man2b2 (mannosidase 2, alpha B2)
- Mapt (microtubule-associated protein tau)
- Mbtps1 (membrane-bound transcription factor peptidase, site 1)
- Mepe
- Mgat5 (mannoside acetylglucosaminyltransferase 5)
- Miso1 (mitochondrial inner membrane subdomain organizer 1)
- Mmrn2 (multimerin 2)
- Ncan (neurocan)
- Nptx1 (neuronal pentraxin 1)
- Nucb1 (nucleobindin 1)
- Oosp2 (oocyte secreted protein 2)
- Pcyox1l (prenylcysteine oxidase 1 like)
- Pebp4 (phosphatidylethanolamine binding protein 4)
- Penk (preproenkephalin)
- Pgrmc1 (progesterone receptor membrane component 1)
- Pgrmc2 (progesterone receptor membrane component 2)
- Pigr (polymeric immunoglobulin receptor)
- Pla2g3 (phospholipase A2, group III)
- Plxdc1 (plexin domain containing 1)
- Pmel (premelanosome protein)
- Pradc1 (protease-associated domain containing 1)
- Prcd (photoreceptor disc component)
- Prg2 (proteoglycan 2, bone marrow)
- S100a4 (S100 calcium binding protein A4)
- Scpppq1 (secretory calcium-binding phosphoprotein proline-glutamine rich 1)
- Slurp1 (secreted Ly6/Plaur domain containing 1)
- Slurp2 (secreted Ly6/Plaur domain containing 2)
- Snca (synuclein, alpha)
- Srgn (serglycin)
- St6gal1 (beta galactoside alpha 2,6 sialyltransferase 1)
- St8sia2 (ST8 alpha-N-acetyl-neuraminide alpha-2,8-sialyltransferase 2)
- St8sia4 (ST8 alpha-N-acetyl-neuraminide alpha-2,8-sialyltransferase 4)
- Tgfbr3 (transforming growth factor, beta receptor III)
- Thsd7a (thrombospondin, type I, domain containing 7A)
- Tmem119 (transmembrane protein 119)
- Tmprss13 (transmembrane protease, serine 13)
- Tmprss4 (transmembrane protease, serine 4)
- Txndc16 (thioredoxin domain containing 16)
- Utp11 (UTP11 small subunit processome component)
- Vash2 (vasohibin 2)
- Vcan (versican)
- Xylt2 (xylosyltransferase II)
- Ybx1 (Y box protein 1)
- Zbed3 (zinc finger, BED type containing 3)

Genes annotated directly: is active in, IBA | located in, ISS; IEA (6):
- Cela1 (chymotrypsin-like elastase family, member 1)
- Fgf16 (fibroblast growth factor 16)
- Habp2 (hyaluronic acid binding protein 2)
- Mup11 (major urinary protein 11)
- Mup18 (major urinary protein 18)
- Mup5 (major urinary protein 5)

Genes annotated directly: is active in, IBA | located in, ISO; IEA (7):
- Mcam (melanoma cell adhesion molecule)
- Hpx (hemopexin)
- Ctsz (cathepsin Z)
- Hpgd (hydroxyprostaglandin dehydrogenase 15 (NAD))
- Selp (selectin, platelet)
- Eng (endoglin)
- Icam1 (intercellular adhesion molecule 1)

Genes annotated directly: located in, ISS; ISO (5):
Xylt1 Ciroz Zp3 Tmprss6 Spock1

Genes annotated directly: located in, IEA; ISS; ISO (10):
Afm, Ccl20, Cfb, Cga, Cxcl3, Epdr1, Htra1, Ibsp, Il25, Nps

Genes annotated directly: is active in, IBA; ISO | located in, IEA; ISO (15):
- Ifna11 (interferon alpha 11)
- Reg3b (regenerating islet-derived 3 beta)
- Hamp2 (hepcidin antimicrobial peptide 2)
- Ifna12 (interferon alpha 12)
- Ifna13 (interferon alpha 13)
- Ifna7 (interferon alpha 7)
- Ifnab (interferon alpha B)
- Mpo (myeloperoxidase)
- Ifna16 (interferon alpha 16)
- Fasl (Fas ligand)
- Ifna14 (interferon alpha 14)
- Ifna15 (interferon alpha 15)
- Ifna2 (interferon alpha 2)
- Ifna5 (interferon alpha 5)
- Trf (transferrin)

Genes annotated directly: located in, ISS; IEA (25):
- Tmx1 (thioredoxin-related transmembrane protein 1)
- Mgat4a (mannoside acetylglucosaminyltransferase 4, isoenzyme A)
- Tuft1 (tuftelin 1)
- Ovch2 (ovochymase 2)
- Gatd1 (glutamine amidotransferase like class 1 domain containing 1)
- Notum (notum palmitoleoyl-protein carboxylesterase)
- Oc90 (otoconin 90)
- Scg5 (secretogranin V)
- Spint1 (serine protease inhibitor, Kunitz type 1)
- B4galt1 (UDP-Gal:betaGlcNAc beta 1,4- galactosyltransferase, polypeptide 1)
- Folr1 (folate receptor alpha)
- Cst11 (cystatin 11)
- Lipf (lipase F, gastric type)
- Spink2 (serine peptidase inhibitor, Kazal type 2)
- Tmprss2 (transmembrane protease, serine 2)
- Acrbp (proacrosin binding protein)
- Defb42 (defensin beta 42)
- Plaur (plasminogen activator, urokinase receptor)
- Sfn (stratifin)
- Lypd6 (LY6/PLAUR domain containing 6)
- Ngrn (neugrin, neurite outgrowth associated)
- Cd160 (CD160 antigen)
- Ext2 (exostosin glycosyltransferase 2)
- Bpifb4 (BPI fold containing family B, member 4)
- Lect2 (leukocyte cell-derived chemotaxin 2)

Genes annotated directly: located in, TAS; ISS; IEA; ISO (4):
- Apoc2 (apolipoprotein C2)
- Calu (calumenin)
- Hspg2 (perlecan (heparan sulfate proteoglycan 2))
- Lama4 (laminin, alpha 4)

Genes annotated directly: located in, ISO; IEA (25):
Adamtsl5 Adprh Alad Alpl Angptl1 Arg1 Ca2 Cat Copa Erp29 F3 Fbp1 Fgfbp3 Gabbr1 Gfra1 Ggt1 Hspd1 Igf2r Irak4 Kmo Mt3 Pdia3 Spn Tfrc Tnfrsf1a

Genes annotated directly: is active in, IBA | located in, TAS; IEA; ISS; ISO (4):
Agrp, Ntf5, Wnt9a, Wnt9b

Genes annotated directly: is active in, ISO (6):
- H2-M10.2
- H2-M10.4
- H2-M3
- Sprr2d (small proline-rich protein 2D)
- Sprr2e (small proline-rich protein 2E)
- Sprr2i (small proline-rich protein 2I)

Genes annotated directly: is active in, IBA | located in, TAS; IEA (5):
- Lefty2 (left-right determination factor 2)
- Ntf3 (neurotrophin 3)
- Wfdc2 (WAP four-disulfide core domain 2)
- Gdf1 (growth differentiation factor 1)
- Wif1 (Wnt inhibitory factor 1)

Genes annotated directly: is active in, ISO | located in, IEA; ISO (4):
- Pmch (pro-melanin-concentrating hormone)
- App (amyloid beta precursor protein)
- AI182371 (expressed sequence AI182371)
- Reg3d (regenerating islet-derived 3 delta)

Genes annotated directly: is active in, ISO | located in, ISO (7):
- Aoc1l1 (amine oxidase copper containing 1-like 1)
- Aoc1l2 (amine oxidase copper containing 1-like 2)
- Aoc1l3 (amine oxidase copper containing 1-like 3)
- H2-Q1
- H2-Q2
- H2-Q4
- Trem1 (triggering receptor expressed on myeloid cells 1)

Genes annotated directly: located in, IEA; ISS (4):
Defb41 Htra3 Saa2 Saa4

Genes annotated directly: is active in, IBA; ISO | located in, ISO (7):
H2-Q8, H2-D1, H2-T23, H2-K1, H2-Q7, H2-L, H2-Q6

Shown not to apply (8):
- Cpxm2 (carboxypeptidase X, M14 family member 2): located in, IDA PMID:9809751
- Fgf22 (fibroblast growth factor 22): located in, IDA PMID:12837279
- Nat8f1 (N-acetyltransferase 8 (GCN5-related) family member 1): located in, ISA PMID:11397015
- Nat8f2 (N-acetyltransferase 8 (GCN5-related) family member 2): located in, ISA PMID:11397015
- Nat8f3 (N-acetyltransferase 8 (GCN5-related) family member 3): located in, ISA PMID:3510743
- Nat8f5 (N-acetyltransferase 8 (GCN5-related) family member 5): located in, ISA PMID:11397015
- Tsku : located in, IMP PMID:31767170
- Vnn1 : located in, IDA PMID:11491533

Complexes and other annotated entities (3):
- Complement C1 complex, C1ra-C1sa variant: located in, NAS PMID:28104818
- Complement C1 complex, C1rb-C1sb variant: located in, NAS PMID:28104818
- Osteoprotegerin complex: located in, NAS PMID:22664871

Further genes annotated to more specific terms (276):
2300002M23Rik, 2510002D24Rik, Abi3bp, Acadm, Actg1, Acy1, Adam10, Adam19, Adamts12, Adamts16, Adamts17, Adamts18, Adamts19, Adamts2, Adamts7, Adamts8, Adamtsl1, Adamtsl3, Adamtsl4, Adgrb3, Afg3l2, Ago2, Ahnak, Ak9, Akt1,
Aldh1a1, Aldh1a7, Aldh3a1, Ambn, Amelx, Anxa11, Anxa3, Anxa4, Anxa6, Anxa7, Anxa9, Ap3b1, Ap3d1, Aqp1, Aqp2, Arc, Arrdc1, Arrdc4, Bloc1s5, Bloc1s6, Ca4, Cask, Ccdc80, Ccin, Cd151,
Cd47, Cd81, Cd86, Cdcp2, Cdh8, Cfdp1, Chad, Clec14a, Clic1, Clic3, Col10a1, Col13a1, Col16a1, Col17a1, Col19a1, Col22a1, Col24a1, Col26a1, Col27a1, Col28a1, Col4a3, Col4a4, Col4a5, Col4a6, Col8a2,
Col9a1, Col9a2, Col9a3, Colec12, Colq, Creld1, Csnk2b, Cspg4, Cubn, Cyb5r3, Cylc1, Cylc2, Dctn3, Ddx11, Dicer1, Dlg1, Dmp1, Dnm3, Dpt, Dtnbp1, Ecm2, Efna5, Egfem1, Egflam, Emid1,
Emilin3, Eml4, Enam, Entpd2, Epyc, Fam20b, Fibcd1, Fndc8, Fras1, Frem1, Frem2, Frem3, Gfod2, Glg1, Gm7324, Gp6, Gprc5a, Gprc5b, Gprc5c, Gprc5d, Gria1, Gria2, Gria3, Grin1, Grin2b,
Grip1, Grk4, Gsto1, H3c1, Hapln1, Hapln2, Hapln3, Hapln4, Has2, Has3, Hcfc1, Hexd, Hpse2, Hsd17b12, Hsp90aa1, Hspa4, Hspa8, Impg1, Impg2, Ist1, Itga2b, Itga6, Itgb1, Itgb4, Kif12,
Krt13, Lad1, Lgalsl, Lman1, Lrit1, Lrrc78, Ltbp2, Ltbp4, Mamdc2, Matn1, Megf11, Megf9, Mfap1a, Mfap1b, Mfap2, Mfap3, Mfap5, Mir106a, Mir106b, Mir16-1, Mir16-2, Mir17, Mir195a, Mir20a, Mir20b,
Mir26a-1, Mir26a-2, Mir26b, Mir451a, Mmp10, Mmp1b, Mmp27, Mmp28, Muc1, Naglu, Nav2, Ndrg1, Ndufs4, Ngly1, Nlgn1, Nphs1, Ntn4, Ntng1, Ntng2, Nyx, Optc, P3h1, P3h2, Pcyox1, Peg10,
Phospho1, Pkhd1l1, Plaa, Plod1, Plod2, Plxdc2, Plxna2, Plxnb2, Pmp22, Podxl, Ppfia3, Prom2, Psma6, Psmd10, Ptpn23, Rab11a, Rab4a, Rab5b, Rap2b, Rbmx, Rbmxl1, Rell2, Rnh1, Rpsa, Rtbdn,
Runx1, S100a10, S100a11, S100a3, S100a6, Sbspon, Scara3, Scnn1a, Scnn1b, Scnn1g, Selenos, Sema6d, Serac1, Sgpp1, Slc11a2, Slc12a1, Slc12a3, Slc1a1, Slc26a4, Slc2a4, Slc30a3, Slc9a3, Smc3, Snapin, Sned1,
Snx18, Sord, Spag6, Spag6l, Spock2, Spon1, Sri, Srpx, Ssbp1, Syt4, Tfip11, Tgm2, Tgm3, Tnn, Tnr, Tsg101, Tspan9, Vit, Vwa3a, Vwa3b, Vwa5a, Vwa5b2, Xpnpep2, Zan, Zp1,
Zp2

GO term: extracellular region
The space external to the outermost structure of a cell. For cells without external protective or external encapsulating structures this refers to space outside of the plasma membrane. This term covers the host cell environment outside an intracellular parasite.
Identifier: GO:0005576
Synonyms: extracellular
Parent terms: is a cellular anatomical structure
Child terms with annotated genes: external encapsulating structure (570); hyaluranon cable (2); synaptic cleft (33); extracellular organelle (138); mucus layer (12); blood microparticle (10); perivitelline space (1); perisynaptic space (4); extracellular protein-containing complex (174)
